# microcephaly

Organism: Mus musculus (genes given as human orthologs)
Source: Harmonizome dataset MPO Gene-Phenotype Associations
Set type: phenotype
Association: gene-phenotype associations from phenotyping studies of knockout mice
Measurement: association by various assays depending on phenotype

OMIM mapping confirmed by DO. [SN]. (Human Disease Ontology, DOID_10907)

Genes (61):
ZIC5 LMNB1 KIF20B BNC2 PRRX1 ASPM SMARCA4 RYK PEX2 MESP1 HESX1 TCOF1 ACVRL1 DYRK1A XPNPEP1 DKK1 LIAS CHRD KLF2 OTULIN MAP3K7 PGAP1 KIF14 CTNNB1 MCPH1
SFN MTHFD1L TMEM67 PDS5B SATB2 PRICKLE1 ENG RPS6KA6 SUFU PTPRJ SSBP3 ATR HES1 HUWE1 MAP3K3 CASK BRWD3 TTN BCOR SMAD2 SHH SLC25A19 ITGAV MED1 MARCKS
APAF1 COL2A1 PAH DCTN5 NIPBL OTX2 EYA1 GLI2 FRS2 TGIF1 ZIC2

Link: http://www.informatics.jax.org/searches/Phat.cgi?id=MP:0000433
